L-lactate dehydrogenase activity
Pseudomonas aeruginosa PAO1, Gene Ontology annotations

Catalysis of the reaction: (S)-lactate + A = AH(2) + pyruvate.

Identifier: GO:0140171
Parent terms: is a lactate dehydrogenase activity
Child terms with annotated genes: L-lactate dehydrogenase (NAD+) activity (2)
Aspect: molecular function
Evidence codes: IEA electronic annotation

Genes annotated directly (1):
- lldD (L-lactate dehydrogenase): enables, IEA

Further genes annotated to more specific terms (1):
- lldA (L-lactate dehydrogenase)
